Disease: Animal Helminthiasis
Species: Mus musculus
Database: Rat Genome Database disease ontology annotations
Description: Infestation of animals with parasitic worms of the helminth class. The infestation may be experimental or veterinary.
Identifier: DOID:9006372
Synonyms: Animal Helminthiases
Parent terms: is a parasitic helminthiasis infectious disease; is a Parasitic Diseases, Animal
Child terms with annotated genes: toxocariasis (3)
Evidence codes: IEP expression pattern

Genes annotated directly (1):
- Cd40 (CD40 antigen): IEP PMID:20702728

Further genes annotated to more specific terms (3):
Il4, Olig2, Ccl11
